FMN transmembrane transporter activity
Sus scrofa, Gene Ontology annotations

Enables the directed movement of flavine mononucleotide (FMN) from one side of a membrane to the other.

Identifier: GO:0044610
Synonyms: flavine mononucleotide transmembrane transporter activity
Parent terms: is a nucleotide transmembrane transporter activity; is a carbohydrate derivative transmembrane transporter activity
Aspect: molecular function
Evidence codes: IBA biological aspect of ancestor

Genes annotated directly (1):
- SLC25A17 (solute carrier family 25 member 17): enables, IBA
